Organism: Homo sapiens
Source: Enrichr library ProteomicsDB 2020
Set type: proteins with high abundance in a cell line or tissue by mass spectrometry
Resource: https://www.proteomicsdb.org/

Genes (358):
PLXNA2, CAPN2, MOCS2, CTNND1, FCER1G, FADS2, CD63, NDUFC2, CDCA3, BCCIP, HNRNPU, RNF170, MTUS1, MID1, LACTB2, URM1, EIF6, BCOR, CDO1, SACK1G, VANGL1, CBFA2T2, ETF1, NDUFA11, MGRN1,
ABCC1, TRPT1, COX6A1, COX20, CTPS1, SREBF2, RPL30, SRSF7, RPS29, GTF2IRD1, NDUFAF5, RPL3, KIFC3, TNRC6C, VPS26A, RPL32, PLEC, RPL26L1, ADAT1, MANSC1, SLC26A2, CLK4, TECR, TRIM16, AKR1D1,
MGST1, STARD13, HSPBP1, TMEM205, RPS14, UGDH, SHANK2, TACC2, AKR1B1, NDEL1, AKR1C2, EXOSC5, MRPS14, TMEM9, RPL35, RANGRF, RPP25L, PPP1R9A, TPCN1, EPC1, SENP6, MRPL4, ATP6AP1, TOMM40, RPS3A,
CKS2, CCNH, TIMM17A, PKD2, UBE2V1, NLRP2, PTBP1, DOLK, APRT, ERH, REST, NHERF2, GPAM, RPS15A, MEST, ARHGAP39, ALDH3B1, MSRB2, CHP1, PVR, PSMF1, DTX2, LPCAT4, MYO15B, B4GALT7,
MBTD1, TXNRD1, CTIF, CPNE8, ST7, EGFR, PDF, TNS3, NNMT, FLRT3, CHD9, MTX1, EPHX1, TNRC18, RPS11, PATZ1, ACTN4, ZNF219, PIGQ, FBXO21, TMEM70, PPP1R35, ACOT1, SPG21, CNTN1,
FBXO44, ACP1, GALNT10, TYSND1, SNX14, AKR1A1, NONO, RBFOX2, AHDC1, RPL22, COQ5, MT-CO2, CSPP1, POLI, ULK3, CD151, TMEM164, PDZD8, NDUFA1, LUC7L, UQCRFS1, APEX1, TTC13, MGST2, TXNDC17,
NDUFB4, CLPTM1, DHX9, NQO1, TMEM50A, NBEA, NDUFA13, PTBP3, USP6NL, SLC61A1, DECR2, GNA11, RBM4, NTPCR, H2AC21, TTC21B, RPS13, KCTD15, RPS19, WDR77, FADS3, MYADM, RPS18, G6PD, RPL23,
HACD3, NAT14, MACROH2A2, CASZ1, TMEM161A, RFFL, STEAP2, ABCG2, ASB9, RPE, RPL36, MBOAT7, MYO9A, VMA21, ACLY, RPS4X, NDFIP1, AIFM2, DSC1, HSPA2, COXFA4, RPL19, RNPS1, GLIPR1, IFT46,
RPL27A, DNM1, KRT18, PGD, C6orf120, SLC27A2, CPS1, HPGD, DTNB, DDHD2, PTGES, SUSD2, PIGG, LMTK2, PIGO, PGRMC2, DHX34, PHB2, HEXIM1, RBKS, HAUS6, PAFAH1B3, IVNS1ABP, BARD1, METTL1,
CYC1, KRT7, IFT140, CRIP1, PSPH, PHF21A, FADS1, MIF, TMPO, AP4M1, OSTC, BNIP2, ANXA4, SIK2, CA12, PREB, REEP4, PCMTD1, SYPL1, YIF1B, KYNU, ENTPD6, NR2F6, ITGB8, ALG9,
LYST, COX5A, URGCP, STOML2, KDM6A, ASB3, HNRNPH1, PDE4D, MT-ND3, IFT172, S100A4, DERL1, RAB11B, PON2, ALDH3A1, POR, UBXN2A, RAP2C, TCP11L1, B4GALT1, GNAI1, EMC9, WDR4, TBX3, RPL6,
PDXK, GNAI3, USP40, MRM1, MRPL38, ZDHHC17, P4HTM, CELSR1, NSMAF, SLC4A2, UQCC4, EVI5, FASTKD3, ALDH1A1, CYB5B, FAAP100, TSEN34, LGALS1, SLC30A5, CRADD, SLC25A35, RPL12, TMEM259, KAT2A, SNRPD3,
HMOX1, ARSL, NACC2, FBXO11, AKR1B10, RCE1, PHAF1, RNF139, CAV2, SLC1A5, SUPT7L, AKR1C3, CLGN, HIGD2A, RXRB, ANTXR1, AHNAK2, SNRPE, NGRN, TRIM47, LARP6, FAM120C, PHF12, NUP43, MTMR10,
ADCK1, KIDINS220, TUBAL3, MYBL2, HNRNPL, GPRC5A, ABCC3, TGM2, SFXN1, HNRNPUL1, RGL2, SLC23A2, FLNA, MCM8, LAMP2, RBBP7, EEPD1, GPATCH1, LATS1, ROMO1, RPL26, RPS6, ZBTB2, DCBLD2, SLC38A9,
GCLM, TM9SF3, BST1, TRERF1, SNX24, TRAM1, RTN4, MYOF

Gene set: Lung A-549 BTO:0000018 A549 R2
